# endosome fission

Organism: Xenopus tropicalis
Source: Gene Ontology annotations
Aspect: biological process
Evidence codes: IBA biological aspect of ancestor

The process by which early and late endosomes undergo budding and fission reactions that separate regions destined for lysosomal degradation from carriers to be recycled to the plasma membrane.

Genes annotated directly (1):
- washc5 (WASH complex subunit 5): involved in, IBA

Identifier: GO:0140285
Parent terms: is a organelle fission
